microRNA set: phosphatidylinositol-3-phosphate biosynthetic process (GO:0036092)
Species: Rattus norvegicus
Database: miEAA, GO Annotations indirect mature

microRNAs (3):
rno-miR-30a-5p rno-miR-30c-1-3p rno-miR-384-5p
